# (N)-methanocarba-2MeSADP

Organism: Homo sapiens
Source: Harmonizome dataset CTD Gene-Chemical Interactions
Set type: chemical
Association: gene-chemical associations by manual literature curation
Measurement: association by literature curation

Genes (7):
RAP1GAP, AKT1, PRKCZ, PLD2, IGF1, GRK2, PTK2B

Link: http://ctdbase.org/detail.go?type=chem&acc=C511689
